Organism: Homo sapiens
Source: DGIdb

Targets (9):
- THBS1 (thrombospondin 1): NCI
- VDR (vitamin D receptor): NCI
- PLAU (plasminogen activator, urokinase): NCI
- PRL (prolactin): NCI
- HDGF (heparin binding growth factor): NCI
- IL2 (interleukin 2): NCI
- ITGAM (integrin subunit alpha M): NCI
- HSPB1 (heat shock protein family B (small) member 1): NCI
- BDNF (brain derived neurotrophic factor): NCI

Compound: PROTEIN KINASE C INHIBITOR
